Organism: Candida tropicalis MYA-3404
Source: Gene Ontology annotations
Aspect: biological process
Evidence codes: IEA electronic annotation

Genes annotated directly (2):
- PMT1 (dolichyl-phosphate-mannose-protein mannosyltransferase): acts upstream of or within, IEA
- PMT4 (dolichyl-phosphate-mannose-protein mannosyltransferase): acts upstream of or within, IEA

GO term: negative regulation of proteolysis
Any process that stops, prevents, or reduces the frequency, rate or extent of the hydrolysis of a peptide bond or bonds within a protein.
Identifier: GO:0045861
Synonyms: down regulation of proteolysis; down-regulation of proteolysis; downregulation of proteolysis; negative regulation of peptidolysis
Parent terms: is a regulation of proteolysis; is a negative regulation of protein metabolic process
Regulates: negatively regulates proteolysis
